Organism: Drosophila melanogaster
Source: FlyEnrichr library GO Molecular Function 2018
Set type: genes annotated to a Gene Ontology molecular function

Genes (10):
- ox (oxen)
- RFeSP (Rieske iron-sulfur protein)
- UQCR-11 (Ubiquinol-cytochrome c reductase 11 kDa subunit)
- UQCR-11L (Ubiquinol-cytochrome c reductase 11 kDa subunit-like)
- UQCR-14 (Ubiquinol-cytochrome c reductase 14 kDa subunit)
- UQCR-14L (Ubiquinol-cytochrome c reductase 14 kDa subunit-like)
- UQCR-6
- UQCR-C1 (Ubiquinol-cytochrome c reductase core protein 1)
- UQCR-C2 (Ubiquinol-cytochrome c reductase core protein 2)
- UQCR-Q (Ubiquinol-cytochrome c reductase ubiquinone-binding protein)

Gene list: ubiquinol-cytochrome-c reductase activity (GO:0008121)
